small molecule transport: abnormal (calcium(2+))
Saccharomyces cerevisiae S288C, Saccharomyces Genome Database phenotype annotations

Parent terms: is a small molecule transport: abnormal

Genes whose perturbation gives this phenotype (1):
- ECM27 (Ecm27p): null, systematic mutation set PMID:27242146
